hyperinsulinemic hypoglycemia
Homo sapiens, Harmonizome dataset DISEASES Curated Gene-Disease Association Evidence Scores

A carbohydrate metabolic disorder that involves low blood glucose resulting from an excess of insulin. (Human Disease Ontology, DOID_13317)

Set type: disease
Association: gene-disease associations by integrating evidence from manual literature curation
Measurement: association by literature curation

Genes (9):
SLC16A1, ABCC8, HADH, KCNJ11, GLUD1, HNF1A, UCP2, GCK, HNF4A
